# Dach1 (dachshund family transcription factor 1)

Organism: Mus musculus
Source: RegNetwork

Targets (8):
- Sin3a (SIN3 transcription regulator family member A)
- Six1 (sine oculis-related homeobox 1)
- Smad4 (SMAD family member 4)
- Six6 (sine oculis-related homeobox 6)
- Ccnd1 (cyclin D1)
- Foxm1 (forkhead box M1)
- Eya1 (EYA transcriptional coactivator and phosphatase 1)
- Eya3 (EYA transcriptional coactivator and phosphatase 3)
